# ACVR2B (activin A receptor type 2B)

Organism: Homo sapiens
Source: KEA3, GTEx.coexp library
Content: genes co-expressed with the kinase across GTEx samples

Co-expressed genes (300):
ABCG4, ADAM11, ADAM20P1, ADAM22, AKAIN1, ALS2, AMER3, AMIGO1, ANK3, ANKRD13B, ARFGEF3, ARHGAP21, ARHGEF33, ASIC3, BARHL1, BARHL2, BEGAIN, BRICD5, BRSK2, BTBD3, C20orf204, C2CD5, C3orf18, CA10, CACNA1A,
CACNA1B, CACNG2, CALN1, CAMK4, CAMKK2, CAPRIN2, CASTOR3P, CBLN1, CCDC175, CCNP, CDH15, CDH18, CDH22, CECR2, CELSR3, CENPV, CHD7, CHN2, CHRD, CLASP1, CLASP2, CLK4, CLVS2, CNNM3, CNPY1,
CNTN6, CROCCP3, CRTAM, CRTC1, CXXC5, DAB2IP, DENND5B, DIRAS2, DISP2, DNAJC12, DNAJC27-AS1, EIF4A2, ELAVL3, EML5, EN2, ENO2, ETV1, FAM131C, FAN1, FBXO21, FGF17, FGF9, FRS3, FSTL5, GABRA6,
GABRD, GGT7, GLCE, GPATCH8, GPHN, GPR137C, GPR148, GRAMD1B, GRIA4, GRID2, GRIK2, GRIN2C, GRM1, GRM4, HECTD4, HID1, ICA1L, IGDCC3, IGLON5, KCNC1, KCND2, KCNJ12, KCNK9, KCNT1, KCTD2,
KCTD6, KCTD8, KIAA0087, KIAA0513, KIF1B, KLC2, KLHDC10, KLHL3, KPNA5, L1CAM, L3MBTL1, LAS1L, LINC00304, LINC01719, LINC01772, LINC02054, LINC02060, LINC02110, LINC02609, LINC02693, LRRC74BNL, LUC7L3, LZTS3, MAB21L1, MADD,
MAPK8, MAPK8IP3, MAST1, MATCAP1, MATCAP2, MCF2L, MDGA1, MEGF11, MICAL3, MIR124-1HG, MISO1, MKRN7P, MMP24, MORN1, MTCL1, MTCL2, MYT1, NBEA, NDUFA6-DT, NEURL1, NEUROD1, NEUROD2, NISCH, NKAIN1, NPFFR1,
NPTX1, NREP, NRG2, NRG4, NRXN2, NRXN3, OIP5-AS1, ORC4, OTX2, PAK5, PARP2, PAX6, PAXIP1, PAXIP1-DT, PCBP4, PCDHA11, PCDHA2, PCDHA5, PCDHA8, PCDHA9, PCDHGC4, PCLO, PKD1, PLD6, PLK5,
POLB, POLR3F, PPFIA4, PPIP5K1, PPM1H, PPP1R3E, PRMT7, PRR35, PRRT2, PSD3, PTOV1, PURG, PVALEF, RAB26, RAB3IP, RABL6, RASGEF1C, RBFADN, RBFOX3, RBM4B, RELN, RGS11, RIT2, RNF144A, RPAP2,
RSAD1, RUFY2, SALL2, SBK1, SCN2A, SH3GL2, SHF, SHISA8, SLC2A11, SLC35F4, SLC41A3, SLC6A7, SLC8A2, SPIN3, SPTBN4, SRGAP3, SRRM3, SRRM4, SS18L1, ST8SIA5, STRC, STXBP1, STXBP5L, SYNE1, SYNGR1,
SYT2, SYT4, SYT9, TBC1D24, TDRKH-AS1, TIAM1, TLE2, TLX3, TMC2, TMEM120B, TMEM132E, TMEM145, TMEM151B, TMEM161B-DT, TMEM163, TMEM178A, TMEM266, TNKS, TRIM67, TRIM9, TRPM3, TSC1, TUBA8, TUBB4A, TUBGCP4,
UBAP1L, UNC79, UNC80, UNCX, UPF3A, USP22, USP45, VARS2, VN1R1, VSX1, VWC2, WSCD2, XKR7, ZBTB18, ZBTB41, ZFP30, ZFYVE28, ZFYVE9, ZIC1, ZIC2, ZIC3, ZIC4, ZIC5, ZKSCAN8P1, ZNF112,
ZNF175, ZNF181, ZNF248, ZNF253, ZNF285, ZNF30, ZNF302, ZNF334, ZNF382, ZNF385C, ZNF415, ZNF420, ZNF461, ZNF493, ZNF510, ZNF521, ZNF549, ZNF566, ZNF594, ZNF596, ZNF638, ZNF702P, ZNF721, ZSCAN30, ZSWIM5
